Organism: Bos taurus
Source: Gene Ontology annotations
Aspect: cellular component
Evidence codes: IBA biological aspect of ancestor; IEA electronic annotation

Genes annotated directly (2):
- DROSHA (drosha ribonuclease III): part of, IEA
- DGCR8: part of, IEA; IBA

GO term: microprocessor complex
A protein complex that binds to heme and to pri-miRNAs, and is required for the formation of a pre-microRNA (pre-miRNA), the initial step of microRNA (miRNA) biogenesis. The complex is composed of the double-stranded-RNA-specific RNase Drosha (also called RNASEN) and the RNA-binding protein DGCR8 (heme-free or heme-bound forms). Within the complex, DGCR8 function as a molecular anchor necessary for the recognition of pri-miRNA at dsRNA-ssRNA junction and directs RNASEN/Drosha to cleave the 3' and 5' strands of a stem-loop to release hairpin-shaped pre-miRNAs.
Identifier: GO:0070877
Parent terms: is a nuclear protein-containing complex; is a ribonuclease III complex
